Colon cancer
Homo sapiens, miEAA, MNDR precursor

microRNAs (443):
hsa-let-7a-1, hsa-let-7a-2, hsa-let-7a-3, hsa-let-7b, hsa-let-7c, hsa-let-7d, hsa-let-7e, hsa-let-7f-1, hsa-let-7f-2, hsa-let-7g, hsa-let-7i, hsa-mir-1-1, hsa-mir-1-2, hsa-mir-100, hsa-mir-101-1, hsa-mir-101-2, hsa-mir-103a-1, hsa-mir-103a-2, hsa-mir-103b-1, hsa-mir-103b-2, hsa-mir-105-1, hsa-mir-105-2, hsa-mir-106a, hsa-mir-106b, hsa-mir-107,
hsa-mir-10a, hsa-mir-10b, hsa-mir-1183, hsa-mir-1207, hsa-mir-122, hsa-mir-1224, hsa-mir-1227, hsa-mir-1228, hsa-mir-1229, hsa-mir-1233-1, hsa-mir-1233-2, hsa-mir-1234, hsa-mir-124-1, hsa-mir-124-2, hsa-mir-124-3, hsa-mir-1245b, hsa-mir-1249, hsa-mir-125a, hsa-mir-125b-1, hsa-mir-125b-2, hsa-mir-126, hsa-mir-1260a, hsa-mir-1266, hsa-mir-127, hsa-mir-1271,
hsa-mir-1275, hsa-mir-128-1, hsa-mir-128-2, hsa-mir-1285-1, hsa-mir-1285-2, hsa-mir-129-1, hsa-mir-129-2, hsa-mir-1290, hsa-mir-1296, hsa-mir-1297, hsa-mir-1299, hsa-mir-1301, hsa-mir-1302-1, hsa-mir-1302-2, hsa-mir-1302-3, hsa-mir-1302-4, hsa-mir-1302-5, hsa-mir-1302-6, hsa-mir-1302-7, hsa-mir-1302-8, hsa-mir-1303, hsa-mir-1305, hsa-mir-130a, hsa-mir-130b, hsa-mir-132,
hsa-mir-1323, hsa-mir-133a-1, hsa-mir-133a-2, hsa-mir-134, hsa-mir-135a-1, hsa-mir-135a-2, hsa-mir-136, hsa-mir-137, hsa-mir-138-1, hsa-mir-138-2, hsa-mir-139, hsa-mir-140, hsa-mir-141, hsa-mir-142, hsa-mir-143, hsa-mir-144, hsa-mir-145, hsa-mir-146a, hsa-mir-146b, hsa-mir-147a, hsa-mir-148a, hsa-mir-148b, hsa-mir-149, hsa-mir-150, hsa-mir-151a,
hsa-mir-152, hsa-mir-153-1, hsa-mir-153-2, hsa-mir-154, hsa-mir-155, hsa-mir-15a, hsa-mir-15b, hsa-mir-16-1, hsa-mir-16-2, hsa-mir-17, hsa-mir-181a-1, hsa-mir-181a-2, hsa-mir-181b-1, hsa-mir-181b-2, hsa-mir-181c, hsa-mir-181d, hsa-mir-182, hsa-mir-1827, hsa-mir-183, hsa-mir-185, hsa-mir-186, hsa-mir-187, hsa-mir-188, hsa-mir-18a, hsa-mir-1909,
hsa-mir-190a, hsa-mir-191, hsa-mir-1915, hsa-mir-192, hsa-mir-193a, hsa-mir-193b, hsa-mir-194-1, hsa-mir-194-2, hsa-mir-195, hsa-mir-196a-1, hsa-mir-196a-2, hsa-mir-197, hsa-mir-199a-1, hsa-mir-199a-2, hsa-mir-199b, hsa-mir-19a, hsa-mir-19b-1, hsa-mir-19b-2, hsa-mir-200b, hsa-mir-200c, hsa-mir-202, hsa-mir-204, hsa-mir-205, hsa-mir-208a, hsa-mir-208b,
hsa-mir-20a, hsa-mir-20b, hsa-mir-21, hsa-mir-210, hsa-mir-211, hsa-mir-2110, hsa-mir-212, hsa-mir-214, hsa-mir-215, hsa-mir-216a, hsa-mir-216b, hsa-mir-217, hsa-mir-218-1, hsa-mir-218-2, hsa-mir-22, hsa-mir-221, hsa-mir-222, hsa-mir-223, hsa-mir-2355, hsa-mir-23a, hsa-mir-23b, hsa-mir-24-1, hsa-mir-24-2, hsa-mir-25, hsa-mir-26a-1,
hsa-mir-26a-2, hsa-mir-26b, hsa-mir-27a, hsa-mir-27b, hsa-mir-28, hsa-mir-296, hsa-mir-298, hsa-mir-299, hsa-mir-29a, hsa-mir-29b-1, hsa-mir-29b-2, hsa-mir-29c, hsa-mir-300, hsa-mir-301a, hsa-mir-302a, hsa-mir-302b, hsa-mir-302c, hsa-mir-302d, hsa-mir-302f, hsa-mir-30a, hsa-mir-30b, hsa-mir-30c-1, hsa-mir-30c-2, hsa-mir-30d, hsa-mir-30e,
hsa-mir-31, hsa-mir-3130-1, hsa-mir-3130-2, hsa-mir-3148, hsa-mir-3151, hsa-mir-3163, hsa-mir-3179-1, hsa-mir-3179-2, hsa-mir-3179-3, hsa-mir-3186, hsa-mir-32, hsa-mir-320a, hsa-mir-320b-1, hsa-mir-320b-2, hsa-mir-320c-1, hsa-mir-320c-2, hsa-mir-320d-1, hsa-mir-320d-2, hsa-mir-323a, hsa-mir-323b, hsa-mir-324, hsa-mir-328, hsa-mir-329-1, hsa-mir-329-2, hsa-mir-330,
hsa-mir-331, hsa-mir-337, hsa-mir-338, hsa-mir-339, hsa-mir-33b, hsa-mir-340, hsa-mir-342, hsa-mir-345, hsa-mir-34a, hsa-mir-34b, hsa-mir-34c, hsa-mir-361, hsa-mir-362, hsa-mir-363, hsa-mir-365b, hsa-mir-367, hsa-mir-369, hsa-mir-370, hsa-mir-371a, hsa-mir-372, hsa-mir-373, hsa-mir-374a, hsa-mir-374b, hsa-mir-375, hsa-mir-376a-1,
hsa-mir-376a-2, hsa-mir-376b, hsa-mir-376c, hsa-mir-377, hsa-mir-378a, hsa-mir-378b, hsa-mir-378d-1, hsa-mir-378d-2, hsa-mir-378e, hsa-mir-378g, hsa-mir-378h, hsa-mir-378i, hsa-mir-379, hsa-mir-381, hsa-mir-382, hsa-mir-383, hsa-mir-3940, hsa-mir-409, hsa-mir-410, hsa-mir-411, hsa-mir-423, hsa-mir-424, hsa-mir-425, hsa-mir-429, hsa-mir-431,
hsa-mir-432, hsa-mir-433, hsa-mir-4458, hsa-mir-449a, hsa-mir-449b, hsa-mir-449c, hsa-mir-450a-1, hsa-mir-450a-2, hsa-mir-450b, hsa-mir-451a, hsa-mir-451b, hsa-mir-452, hsa-mir-454, hsa-mir-455, hsa-mir-483, hsa-mir-484, hsa-mir-485, hsa-mir-486-1, hsa-mir-487a, hsa-mir-487b, hsa-mir-488, hsa-mir-489, hsa-mir-490, hsa-mir-491, hsa-mir-492,
hsa-mir-493, hsa-mir-494, hsa-mir-495, hsa-mir-497, hsa-mir-498, hsa-mir-499a, hsa-mir-499b, hsa-mir-500a, hsa-mir-500b, hsa-mir-501, hsa-mir-502, hsa-mir-503, hsa-mir-504, hsa-mir-505, hsa-mir-506, hsa-mir-508, hsa-mir-509-1, hsa-mir-509-2, hsa-mir-509-3, hsa-mir-510, hsa-mir-512-1, hsa-mir-512-2, hsa-mir-513a-1, hsa-mir-513a-2, hsa-mir-513b,
hsa-mir-513c, hsa-mir-514a-1, hsa-mir-514a-2, hsa-mir-514a-3, hsa-mir-515-1, hsa-mir-515-2, hsa-mir-516a-1, hsa-mir-516a-2, hsa-mir-516b-1, hsa-mir-516b-2, hsa-mir-517a, hsa-mir-517c, hsa-mir-518a-1, hsa-mir-518a-2, hsa-mir-518c, hsa-mir-518e, hsa-mir-518f, hsa-mir-519a-1, hsa-mir-519a-2, hsa-mir-519b, hsa-mir-519c, hsa-mir-519d, hsa-mir-519e, hsa-mir-520a, hsa-mir-520b,
hsa-mir-520c, hsa-mir-520d, hsa-mir-520e, hsa-mir-520f, hsa-mir-520g, hsa-mir-521-1, hsa-mir-521-2, hsa-mir-522, hsa-mir-523, hsa-mir-525, hsa-mir-526a-1, hsa-mir-526a-2, hsa-mir-526b, hsa-mir-527, hsa-mir-532, hsa-mir-539, hsa-mir-542, hsa-mir-544b, hsa-mir-548a-1, hsa-mir-548a-2, hsa-mir-548a-3, hsa-mir-548b, hsa-mir-548c, hsa-mir-548d-1, hsa-mir-548d-2,
hsa-mir-550a-1, hsa-mir-550a-2, hsa-mir-550a-3, hsa-mir-550b-1, hsa-mir-550b-2, hsa-mir-552, hsa-mir-557, hsa-mir-570, hsa-mir-574, hsa-mir-584, hsa-mir-590, hsa-mir-593, hsa-mir-598, hsa-mir-599, hsa-mir-605, hsa-mir-608, hsa-mir-610, hsa-mir-615, hsa-mir-616, hsa-mir-617, hsa-mir-622, hsa-mir-624, hsa-mir-625, hsa-mir-628, hsa-mir-629,
hsa-mir-630, hsa-mir-633, hsa-mir-642a, hsa-mir-642b, hsa-mir-648, hsa-mir-652, hsa-mir-655, hsa-mir-659, hsa-mir-660, hsa-mir-668, hsa-mir-671, hsa-mir-675, hsa-mir-7-1, hsa-mir-7-2, hsa-mir-7-3, hsa-mir-708, hsa-mir-744, hsa-mir-758, hsa-mir-760, hsa-mir-766, hsa-mir-767, hsa-mir-873, hsa-mir-874, hsa-mir-885, hsa-mir-9-1,
hsa-mir-9-2, hsa-mir-9-3, hsa-mir-922, hsa-mir-92a-1, hsa-mir-92a-2, hsa-mir-92b, hsa-mir-93, hsa-mir-938, hsa-mir-941-1, hsa-mir-941-3, hsa-mir-941-4, hsa-mir-942, hsa-mir-944, hsa-mir-95, hsa-mir-96, hsa-mir-98, hsa-mir-99a, hsa-mir-99b
